protein import into peroxisome matrix
Saccharomyces cerevisiae S288C, Gene Ontology annotations

The import of proteins into the peroxisomal matrix. A peroxisome targeting signal (PTS) binds to a soluble receptor protein in the cytosol, and the resulting complex then binds to a receptor protein in the peroxisome membrane and is imported. The cargo protein is then released into the peroxisome matrix.

Identifier: GO:0016558
Synonyms: peroxisome matrix protein import; protein transport to peroxisome matrix
Parent terms: is a peroxisomal membrane transport; is a protein transmembrane import into intracellular organelle; is a protein localization to peroxisome; is a establishment of protein localization to peroxisome
Child terms with annotated genes: protein import into peroxisome matrix, docking (7); protein import into peroxisome matrix, translocation (5); protein import into peroxisome matrix, receptor recycling (8); protein import into peroxisome matrix, substrate release (3)
Aspect: biological process
Evidence codes: IBA biological aspect of ancestor; IDA direct assay; IEA electronic annotation; IGI genetic interaction; IMP mutant phenotype; IPI physical interaction; NAS non-traceable author statement

Genes annotated directly (19):
- CAJ1 (Caj1p): involved in, IBA
- DJP1 (Djp1p): involved in, IMP PMID:9679141; IBA
- GPD1 (glycerol-3-phosphate dehydrogenase (NAD(+)) GPD1): involved in, IMP PMID:26276932
- LYS1 (saccharopine dehydrogenase (NAD+, L-lysine-forming)): acts upstream of or within, IMP (has input PLS1) PMID:35563734
- MDH2 (malate dehydrogenase MDH2): involved in, IMP PMID:19118449
- PEX1 (AAA family ATPase peroxin 1): involved in, IDA PMID:29321502; IBA
- PEX10 (ubiquitin-protein ligase peroxin 10): involved in, IMP PMID:15536088; NAS PMID:22471590; IEA; IBA
- PEX12 (ubiquitin-protein ligase peroxin 12): involved in, IMP PMID:11370741; IMP PMID:15536088; NAS PMID:22471590; IMP PMID:9090384; 1 more
- PEX14 (Pex14p): involved in, IMP PMID:33323485
- PEX18 (Pex18p): involved in, IGI with PEX21 PMID:9864360; IMP PMID:9864360; NAS PMID:9864360
- PEX2 (ubiquitin-protein ligase peroxin 2): involved in, IMP PMID:15536088; NAS PMID:22471590; IEA
- PEX21 (Pex21p): involved in, IDA PMID:23812376; IMP PMID:26276932; IGI with PEX18 PMID:9864360; NAS PMID:9864360
- PEX25 (Pex25p): involved in, IMP PMID:12135984
- PEX39 (peroxin PEX39): involved in, IGI with PEX7 PMID:40739340; IMP PMID:40739340
- PEX5 (Pex5p): involved in, IDA PMID:15283676; IGI with PEX9 (has input DAL7) PMID:27678487; IGI with PEX9 (has input MLS1) PMID:27678487; IDA PMID:35768507; 2 more
- PEX6 (AAA family ATPase peroxin 6): involved in, IDA PMID:29321502; IBA
- PEX7 (Pex7p): involved in, NAS PMID:9864360; IEA; IBA
- PEX8 (Pex8p): involved in, IMP PMID:10652355
- PEX9 (Pex9p): involved in, IGI with PEX5 (has input GLO1) PMID:27663510; IGI with PEX5 (has input MLS1) PMID:27663510; IMP (has input DAL7) PMID:27663510; IGI with PEX5 (has input DAL7) PMID:27678487; 2 more

Complexes and other annotated entities (3):
- Peroxisomal PEX7-PEX21 receptor complex: involved in, NAS PMID:9864360
- Peroxisomal PEX7-PEX18 receptor complex: involved in, NAS PMID:9864360
- PEX2-PEX10-PEX12 ubiquitin ligase complex: involved in, NAS PMID:22471590

Further genes annotated to more specific terms (5):
- PEX13 (peroxin PEX13)
- PEX15 (Pex15p)
- PEX17 (Pex17p)
- PEX22 (ubiquitin-protein transferase activating protein PEX22)
- PEX4 (E2 ubiquitin-protein ligase peroxin 4)
